microRNA set: cAMP response element binding (GO:0035497)
Species: Homo sapiens
Database: miEAA, GO Annotations indirect mature

microRNAs (374):
hsa-miR-3924, hsa-miR-4782-3p, hsa-miR-9500, hsa-miR-363-3p, hsa-miR-7151-3p, hsa-miR-548o-3p, hsa-miR-328-5p, hsa-miR-20a-3p, hsa-miR-520b-3p, hsa-miR-543, hsa-miR-1185-2-3p, hsa-let-7d-5p, hsa-miR-1277-5p, hsa-miR-92a-3p, hsa-miR-548ah-3p, hsa-miR-485-5p, hsa-miR-297, hsa-let-7a-5p, hsa-miR-6738-5p, hsa-miR-370-3p, hsa-let-7g-5p, hsa-miR-2052, hsa-miR-6887-5p, hsa-miR-155-3p, hsa-miR-4756-5p,
hsa-miR-4262, hsa-miR-7853-5p, hsa-miR-1470, hsa-miR-651-3p, hsa-miR-6795-5p, hsa-miR-664b-3p, hsa-miR-4659a-5p, hsa-miR-1185-1-3p, hsa-let-7a-2-3p, hsa-miR-4756-3p, hsa-miR-513c-3p, hsa-let-7f-2-3p, hsa-miR-147a, hsa-miR-26a-5p, hsa-miR-1266-5p, hsa-miR-4261, hsa-miR-6828-5p, hsa-miR-3529-3p, hsa-miR-4789-3p, hsa-miR-101-3p, hsa-miR-19b-2-5p, hsa-miR-6824-3p, hsa-miR-3691-3p, hsa-miR-1224-5p, hsa-miR-520a-3p,
hsa-miR-8085, hsa-miR-203a-5p, hsa-miR-330-5p, hsa-let-7c-3p, hsa-miR-6834-5p, hsa-miR-6877-3p, hsa-miR-4518, hsa-miR-3685, hsa-miR-6832-3p, hsa-miR-1183, hsa-miR-103a-3p, hsa-miR-4450, hsa-miR-1226-5p, hsa-miR-591, hsa-miR-204-5p, hsa-miR-5681b, hsa-miR-655-3p, hsa-miR-302c-3p, hsa-miR-125a-5p, hsa-miR-3606-3p, hsa-miR-181c-5p, hsa-miR-4306, hsa-miR-769-5p, hsa-miR-654-3p, hsa-miR-6785-5p,
hsa-miR-194-5p, hsa-miR-7157-5p, hsa-miR-32-5p, hsa-miR-506-5p, hsa-miR-3178, hsa-let-7a-3p, hsa-miR-149-5p, hsa-miR-654-5p, hsa-miR-1244, hsa-miR-7705, hsa-miR-4666a-3p, hsa-miR-1296-3p, hsa-miR-6883-5p, hsa-miR-29c-3p, hsa-miR-6129, hsa-miR-1245b-3p, hsa-miR-541-3p, hsa-miR-520e-3p, hsa-miR-182-5p, hsa-miR-20b-5p, hsa-miR-4418, hsa-miR-105-5p, hsa-miR-6504-3p, hsa-miR-4775, hsa-miR-21-5p,
hsa-miR-6769b-5p, hsa-miR-3671, hsa-miR-767-3p, hsa-miR-633, hsa-miR-30d-3p, hsa-miR-582-5p, hsa-miR-372-3p, hsa-miR-6885-5p, hsa-miR-520c-3p, hsa-miR-2681-5p, hsa-miR-23b-3p, hsa-miR-760, hsa-miR-4727-3p, hsa-miR-203a-3p, hsa-miR-342-3p, hsa-miR-567, hsa-miR-4724-5p, hsa-miR-656-3p, hsa-miR-7111-5p, hsa-miR-433-3p, hsa-miR-6758-5p, hsa-miR-6734-5p, hsa-miR-1-3p, hsa-miR-323b-3p, hsa-miR-509-5p,
hsa-miR-5011-5p, hsa-miR-374b-5p, hsa-miR-4720-3p, hsa-miR-1252-3p, hsa-miR-34b-3p, hsa-miR-381-3p, hsa-miR-574-5p, hsa-miR-15a-5p, hsa-miR-10a-3p, hsa-miR-4789-5p, hsa-miR-92a-2-5p, hsa-miR-8052, hsa-miR-139-5p, hsa-miR-619-5p, hsa-miR-16-5p, hsa-miR-302a-3p, hsa-miR-4672, hsa-miR-597-5p, hsa-miR-1304-5p, hsa-miR-4510, hsa-miR-33a-5p, hsa-miR-548ar-3p, hsa-miR-490-5p, hsa-miR-519d-3p, hsa-miR-128-3p,
hsa-miR-155-5p, hsa-miR-548e-5p, hsa-miR-4445-5p, hsa-miR-429, hsa-miR-6133, hsa-miR-4735-5p, hsa-let-7i-5p, hsa-miR-3184-5p, hsa-miR-374c-3p, hsa-miR-526b-3p, hsa-miR-19a-5p, hsa-miR-365a-5p, hsa-let-7f-5p, hsa-miR-6854-5p, hsa-miR-520g-3p, hsa-miR-6502-3p, hsa-miR-17-3p, hsa-miR-211-5p, hsa-miR-9-5p, hsa-miR-4447, hsa-miR-19b-1-5p, hsa-miR-373-3p, hsa-miR-4731-5p, hsa-miR-190a-3p, hsa-miR-4438,
hsa-miR-17-5p, hsa-miR-181d-5p, hsa-miR-3175, hsa-let-7f-1-3p, hsa-miR-607, hsa-miR-6878-5p, hsa-miR-5696, hsa-miR-4524a-3p, hsa-miR-33b-5p, hsa-miR-519d-5p, hsa-miR-3934-3p, hsa-miR-3667-3p, hsa-miR-34b-5p, hsa-miR-99a-5p, hsa-miR-508-3p, hsa-miR-2861, hsa-miR-218-5p, hsa-miR-196a-5p, hsa-miR-19b-3p, hsa-miR-30a-5p, hsa-miR-6868-3p, hsa-miR-4760-5p, hsa-miR-495-3p, hsa-miR-576-5p, hsa-miR-592,
hsa-miR-4783-5p, hsa-miR-3688-3p, hsa-miR-6857-5p, hsa-miR-6760-5p, hsa-miR-365b-5p, hsa-miR-3911, hsa-miR-3127-5p, hsa-miR-449a, hsa-miR-1321, hsa-miR-154-5p, hsa-miR-4263, hsa-miR-3918, hsa-miR-205-5p, hsa-miR-4776-3p, hsa-miR-892c-5p, hsa-miR-579-3p, hsa-miR-613, hsa-miR-6769a-5p, hsa-miR-300, hsa-miR-518c-5p, hsa-miR-4796-3p, hsa-miR-6847-5p, hsa-miR-4728-5p, hsa-miR-627-3p, hsa-miR-644a,
hsa-miR-3919, hsa-miR-10a-5p, hsa-miR-29b-3p, hsa-miR-206, hsa-miR-6835-3p, hsa-miR-4804-3p, hsa-miR-8061, hsa-miR-20a-5p, hsa-miR-3154, hsa-miR-6819-3p, hsa-miR-5003-3p, hsa-miR-466, hsa-miR-145-5p, hsa-miR-6867-5p, hsa-let-7g-3p, hsa-miR-590-5p, hsa-miR-30a-3p, hsa-miR-4723-5p, hsa-miR-4252, hsa-miR-5698, hsa-miR-4480, hsa-miR-5701, hsa-miR-6764-3p, hsa-miR-125b-5p, hsa-miR-3681-3p,
hsa-miR-3199, hsa-miR-25-3p, hsa-miR-3191-5p, hsa-miR-5195-5p, hsa-miR-526b-5p, hsa-miR-4310, hsa-let-7c-5p, hsa-miR-26b-5p, hsa-miR-5194, hsa-miR-648, hsa-miR-200b-3p, hsa-miR-202-3p, hsa-miR-4257, hsa-let-7e-5p, hsa-miR-638, hsa-miR-302b-3p, hsa-miR-520d-3p, hsa-miR-664a-3p, hsa-miR-513a-3p, hsa-miR-6770-5p, hsa-miR-27b-3p, hsa-miR-16-1-3p, hsa-miR-326, hsa-miR-8084, hsa-miR-6127,
hsa-miR-3145-5p, hsa-miR-374a-5p, hsa-miR-5590-5p, hsa-let-7b-5p, hsa-miR-423-5p, hsa-miR-29b-2-5p, hsa-miR-629-3p, hsa-miR-4644, hsa-miR-4512, hsa-miR-122-5p, hsa-miR-30e-3p, hsa-miR-493-5p, hsa-miR-1297, hsa-miR-4738-3p, hsa-miR-6079, hsa-miR-5589-5p, hsa-miR-142-3p, hsa-miR-3143, hsa-miR-216b-5p, hsa-miR-335-5p, hsa-miR-196b-3p, hsa-miR-181a-5p, hsa-miR-3662, hsa-miR-4747-5p, hsa-miR-34a-5p,
hsa-miR-4659b-5p, hsa-miR-93-5p, hsa-miR-106a-5p, hsa-miR-548am-3p, hsa-miR-92a-1-5p, hsa-miR-98-3p, hsa-miR-200c-3p, hsa-miR-4777-3p, hsa-miR-6768-5p, hsa-miR-204-3p, hsa-miR-512-3p, hsa-miR-6856-5p, hsa-miR-4643, hsa-miR-369-5p, hsa-miR-302d-3p, hsa-miR-7515, hsa-let-7b-3p, hsa-miR-490-3p, hsa-miR-219a-5p, hsa-miR-185-5p, hsa-miR-4328, hsa-miR-4760-3p, hsa-miR-384, hsa-miR-671-5p, hsa-miR-4472,
hsa-miR-4428, hsa-miR-106b-5p, hsa-miR-578, hsa-miR-367-3p, hsa-miR-196b-5p, hsa-miR-10b-5p, hsa-miR-6506-5p, hsa-miR-6869-5p, hsa-miR-33b-3p, hsa-miR-98-5p, hsa-miR-6807-5p, hsa-miR-1179, hsa-miR-3658, hsa-miR-19a-3p, hsa-miR-6731-5p, hsa-miR-124-3p, hsa-miR-181b-5p, hsa-miR-6728-3p, hsa-miR-6130, hsa-miR-107, hsa-miR-150-5p, hsa-miR-6830-3p, hsa-miR-335-3p, hsa-miR-92b-3p, hsa-miR-302e,
hsa-miR-6873-5p, hsa-miR-6766-3p, hsa-miR-3978, hsa-miR-1224-3p, hsa-miR-4739, hsa-miR-376a-5p, hsa-miR-4500, hsa-miR-149-3p, hsa-miR-4696, hsa-miR-491-5p, hsa-miR-222-5p, hsa-miR-7109-5p, hsa-miR-4458, hsa-miR-6734-3p, hsa-miR-5089-5p, hsa-miR-509-3-5p, hsa-miR-216a-3p, hsa-miR-450b-5p, hsa-miR-520h, hsa-miR-5196-5p, hsa-miR-1914-3p, hsa-miR-374c-5p, hsa-miR-8485, hsa-miR-6870-5p
